base-excision repair, AP site formation via deaminated base removal
Homo sapiens, Gene Ontology annotations

A base-excision repair, AP site formation process occurring via excision of a deaminated base.

Identifier: GO:0097510
Parent terms: is a base-excision repair, AP site formation
Aspect: biological process
Evidence codes: IBA biological aspect of ancestor; IDA direct assay

Genes annotated directly (1):
- UNG (uracil DNA glycosylase): involved in, IDA PMID:18973764; IBA
